# aldosterone biosynthetic process

Organism: Sus scrofa
Source: Gene Ontology annotations
Aspect: biological process
Evidence codes: IBA biological aspect of ancestor; IEA electronic annotation

The chemical reactions and pathways resulting in the formation of aldosterone, a corticosteroid hormone that is produced by the zona glomerulosa of the adrenal cortex and regulates salt (sodium and potassium) and water balance.

Genes annotated directly (2):
- CACNA1H (calcium voltage-gated channel subunit alpha1 H): involved in, IEA
- CYP11B1: involved in, IBA

Identifier: GO:0032342
Parent terms: is a C21-steroid hormone biosynthetic process; is a mineralocorticoid biosynthetic process; is a aldosterone metabolic process; is a primary alcohol biosynthetic process; is a ketone biosynthetic process; is a aldehyde biosynthetic process; is a olefinic compound biosynthetic process
